Organism: Homo sapiens
Source: Enrichr library Jensen DISEASES
Set type: genes associated with a disease
Resource: http://diseases.jensenlab.org/

Genes (33):
- PRTN3 (proteinase 3)
- CXCL8 (C-X-C motif chemokine ligand 8)
- A2ML1 (alpha-2-macroglobulin like 1)
- HTRA3 (HtrA serine peptidase 3)
- DEFB4B (defensin beta 4B)
- CD79A (CD79a molecule)
- IL1B (interleukin 1 beta)
- MUC19 (mucin 19, oligomeric (gene/pseudogene))
- DOLK (dolichol kinase)
- MUC8 (mucin 8)
- RTEL1 (regulator of telomere elongation helicase 1)
- A1BG (alpha-1-B glycoprotein)
- TLR2 (toll like receptor 2)
- MCAT (malonyl-CoA-acyl carrier protein transacylase)
- EEF1AKMT1 (EEF1A lysine methyltransferase 1)
- HIPK4 (homeodomain interacting protein kinase 4)
- DEFB123 (defensin beta 123)
- GK2 (glycerol kinase 2)
- CD40LG (CD40 ligand)
- MUC5B (mucin 5B, oligomeric mucus/gel-forming)
- FBXO11 (F-box protein 11)
- IL6 (interleukin 6)
- RTEL1-TNFRSF6B (RTEL1-TNFRSF6B readthrough (NMD candidate))
- TNF (tumor necrosis factor)
- CD4 (CD4 molecule)
- CKAP2 (cytoskeleton associated protein 2)
- TLR4 (toll like receptor 4)
- ALB (albumin)
- BPIFA3 (BPI fold containing family A member 3)
- COPB1 (coat protein complex I subunit beta 1)
- SLC29A3 (solute carrier family 29 member 3)
- MUC5AC (mucin 5AC, oligomeric mucus/gel-forming)
- MS4A2 (membrane spanning 4-domains A2)

Set: Otitis media
